# fructose-2,6-bisphosphate 2-phosphatase activity (GO:0004331)

Organism: Danio rerio
Source: FishEnrichr library GO Molecular Function 2018
Set type: genes annotated to a Gene Ontology molecular function

Genes (9):
pfkfb3, si:dkey-96f10, tigara, pfkfb1, pfkfb4b, pfkfb2a, pfkfb4a, pfkfb2b, tigarb
